Compound: MRL-SYKi
Species: Homo sapiens
Database: Probes & Drugs

Targets (13):
- FYN (FYN proto-oncogene, Src family tyrosine kinase): biochemical pActivity 6.69
- JAK2 (Janus kinase 2): biochemical pActivity 6.62; cellular pActivity 7.42
- NTRK1 (neurotrophic receptor tyrosine kinase 1): biochemical pActivity 6.98
- SYK (spleen associated tyrosine kinase): inhibitor; biochemical pActivity 9.05; cellular pActivity 6.98
- FGR (FGR proto-oncogene, Src family tyrosine kinase): biochemical pActivity 6.73
- SLC6A2 (solute carrier family 6 member 2): biochemical pActivity 5.11
- SRC (SRC proto-oncogene, non-receptor tyrosine kinase): biochemical pActivity 7.0
- CYSLTR1 (cysteinyl leukotriene receptor 1): biochemical pActivity 6.54
- FER (FER tyrosine kinase): biochemical pActivity 6.63
- HRH3 (histamine receptor H3): biochemical pActivity 5.0
- NTRK3 (neurotrophic receptor tyrosine kinase 3): biochemical pActivity 6.92
- ZAP70 (zeta chain of T cell receptor associated protein kinase 70): biochemical pActivity 7.62
- CYSLTR2 (cysteinyl leukotriene receptor 2): biochemical pActivity 6.54
